Organism: Danio rerio
Source: FishEnrichr library GO Molecular Function 2018
Set type: genes annotated to a Gene Ontology molecular function

Genes (12):
pck2, zgc:110269, mre11a, arg1, large1, pck1, tdp2b, fen1, wrn, adprm, arg2, mppe1

Set: manganese ion binding (GO:0030145)
